# Optic atrophy 1

Organism: Homo sapiens
Source: Enrichr library Rare Diseases GeneRIF Gene Lists
Set type: genes associated with a disease
Resource: https://www.ncbi.nlm.nih.gov/gene/about-generif

Genes (61):
- GSTT1 (glutathione S-transferase theta 1)
- WFS1 (wolframin ER transmembrane glycoprotein)
- POLG (DNA polymerase gamma, catalytic subunit)
- NR2F1 (nuclear receptor subfamily 2 group F member 1)
- NKX6-2 (NK6 homeobox 2)
- SNX16 (sorting nexin 16)
- SPAST (spastin)
- SOD2 (superoxide dismutase 2)
- HSPA9 (heat shock protein family A (Hsp70) member 9)
- HIGD1A (HIG1 hypoxia inducible domain family member 1A)
- PARL (presenilin associated rhomboid like)
- OPA3 (outer mitochondrial membrane lipid metabolism regulator OPA3)
- TP53 (tumor protein p53)
- SDHA (succinate dehydrogenase complex flavoprotein subunit A)
- PRELID1 (PRELI domain containing 1)
- MIEF1 (mitochondrial elongation factor 1)
- CDH1 (cadherin 1)
- CYP1B1 (cytochrome P450 family 1 subfamily B member 1)
- DAP3 (death associated protein 3)
- BECN1 (beclin 1)
- ATP5IF1 (ATP synthase inhibitory factor subunit 1)
- CACNA1A (calcium voltage-gated channel subunit alpha1 A)
- APP (amyloid beta precursor protein)
- DCTN1 (dynactin subunit 1)
- TPPP (tubulin polymerization promoting protein)
- TMEM126A (transmembrane protein 126A)
- OPA8 (optic atrophy 8 (autosomal dominant))
- PHB2 (prohibitin 2)
- SPINK1 (serine peptidase inhibitor Kazal type 1)
- GJA1 (gap junction protein alpha 1)
- POLG2 (DNA polymerase gamma 2, accessory subunit)
- MTHFR (methylenetetrahydrofolate reductase)
- OPA1 (OPA1 mitochondrial dynamin like GTPase)
- GSTM1 (glutathione S-transferase mu 1)
- DNM1L (dynamin 1L)
- ATP1A3 (ATPase Na+/K+ transporting subunit alpha 3)
- RDX (radixin)
- BNIP3 (BCL2 interacting protein 3)
- NOS3 (nitric oxide synthase 3)
- TEAD1 (TEA domain transcription factor 1)
- OPTN (optineurin)
- NOTCH3 (notch receptor 3)
- MTRFR (mitochondrial translation release factor in rescue)
- CDKN1A (cyclin dependent kinase inhibitor 1A)
- SLC25A4 (solute carrier family 25 member 4)
- SPG7 (SPG7 matrix AAA peptidase subunit, paraplegin)
- TNF (tumor necrosis factor)
- DNAJA3 (DnaJ heat shock protein family (Hsp40) member A3)
- TWNK (twinkle mtDNA helicase)
- SLC25A46 (solute carrier family 25 member 46)
- TOMM70 (translocase of outer mitochondrial membrane 70)
- SALL1 (spalt like transcription factor 1)
- VDR (vitamin D receptor)
- OPA4 (optic atrophy 4 (autosomal dominant))
- KIF11 (kinesin family member 11)
- MFN2 (mitofusin 2)
- NRL (neural retina leucine zipper)
- MFN1 (mitofusin 1)
- RDH12 (retinol dehydrogenase 12)
- PAX6 (paired box 6)
- MIEF2 (mitochondrial elongation factor 2)
